Dlx6 (distal-less homeobox 6)
Mus musculus, TFLink, small- and large-scale evidence

Targets (29):
- Abl2 (ABL proto-oncogene 2, non-receptor tyrosine kinase)
- Adamtsl4 (ADAMTS-like 4)
- Ark2c (arkadia (RNF111) C-terminal like ring finger ubiquitin ligase 2C)
- Atosa (atos homolog A)
- Cited2 (Cbp/p300-interacting transactivator, with Glu/Asp-rich carboxy-terminal domain, 2)
- Cp (ceruloplasmin)
- Ehbp1 (EH domain binding protein 1)
- Emp1 (epithelial membrane protein 1)
- Fam180a (family with sequence similarity 180, member A)
- Fgf7 (fibroblast growth factor 7)
- Gas7 (growth arrest specific 7)
- Gm4861 (predicted gene 4861)
- Ifi211 (interferon activated gene 211)
- Irag2 (inositol 1,4,5-triphosphate receptor associated 2)
- Ltbp1 (latent transforming growth factor beta binding protein 1)
- Mbnl1 (muscleblind like splicing regulator 1)
- Met (met proto-oncogene, receptor tyrosine kinase)
- Mogat1 (monoacylglycerol O-acyltransferase 1)
- Mpzl1 (myelin protein zero-like 1)
- Mtus1 (mitochondrial tumor suppressor 1)
- Myh9 (myosin, heavy polypeptide 9, non-muscle)
- Pigt (phosphatidylinositol glycan anchor biosynthesis, class T)
- Ptpn22 (protein tyrosine phosphatase, non-receptor type 22 (lymphoid))
- Sec61bl (SEC61 translocon subunit beta like)
- Smad3 (SMAD family member 3)
- Tns1 (tensin 1)
- Ubald2 (UBA-like domain containing 2)
- Vgll4 (vestigial like family member 4)
- Zfp365 (zinc finger protein 365)
